Organism: Homo sapiens
Source: Harmonizome dataset GAD Gene-Disease Associations
Set type: disease
Association: gene-disease associations curated from genetic association studies
Measurement: genetic association by data aggregation from genome-wide association and other genetic association studies

Genes (130):
- ADAD1 (adenosine deaminase domain containing 1)
- AHSA2P (activator of HSP90 ATPase homolog 2, pseudogene)
- ARHGAP31 (Rho GTPase activating protein 31)
- ATXN2 (ataxin 2)
- BACH2 (BACH transcriptional regulator 2)
- BLTP1 (bridge-like lipid transfer protein family member 1)
- CCL2 (C-C motif chemokine ligand 2)
- CCL5 (C-C motif chemokine ligand 5)
- CCR1 (C-C motif chemokine receptor 1)
- CCR2 (C-C motif chemokine receptor 2)
- CCR3 (C-C motif chemokine receptor 3)
- CCR4 (C-C motif chemokine receptor 4)
- CCR5 (C-C motif chemokine receptor 5)
- CCR9 (C-C motif chemokine receptor 9)
- CCRL2 (C-C motif chemokine receptor like 2)
- CD14 (CD14 molecule)
- CD247 (CD247 molecule)
- CD28 (CD28 molecule)
- CD3D (CD3 delta subunit of T-cell receptor complex)
- CD3E (CD3 epsilon subunit of T-cell receptor complex)
- CD3G (CD3 gamma subunit of T-cell receptor complex)
- CD74 (CD74 molecule)
- CD80 (CD80 molecule)
- CIITA (class II major histocompatibility complex transactivator)
- CLEC16A (C-type lectin domain containing 16A)
- CTLA4 (cytotoxic T-lymphocyte associated protein 4)
- DEFB103A (defensin beta 103A)
- DEFB104A (defensin beta 104A)
- DMPK (DM1 protein kinase)
- ELMO1 (engulfment and cell motility 1)
- ETS1 (ETS proto-oncogene 1, transcription factor)
- FAS (Fas cell surface death receptor)
- FASLG (Fas ligand)
- FGF1 (fibroblast growth factor 1)
- FRMD4B (FERM domain containing 4B)
- HLA-A (major histocompatibility complex, class I, A)
- HLA-B (major histocompatibility complex, class I, B)
- HLA-C (major histocompatibility complex, class I, C)
- HLA-DPB1 (major histocompatibility complex, class II, DP beta 1)
- HLA-DQA1 (major histocompatibility complex, class II, DQ alpha 1)
- HLA-DQB1 (major histocompatibility complex, class II, DQ beta 1)
- HLA-DRA (major histocompatibility complex, class II, DR alpha)
- HLA-DRB1 (major histocompatibility complex, class II, DR beta 1)
- HLA-DRB5 (major histocompatibility complex, class II, DR beta 5)
- HLA-G (major histocompatibility complex, class I, G)
- HP (haptoglobin)
- ICOS (inducible T cell costimulator)
- ICOSLG (inducible T cell costimulator ligand)
- IFNG (interferon gamma)
- IK (IK cytokine)
- IL10 (interleukin 10)
- IL10RA (interleukin 10 receptor subunit alpha)
- IL12A (interleukin 12A)
- IL12B (interleukin 12B)
- IL17B (interleukin 17B)
- IL18 (interleukin 18)
- IL18R1 (interleukin 18 receptor 1)
- IL18RAP (interleukin 18 receptor accessory protein)
- IL1A (interleukin 1 alpha)
- IL1B (interleukin 1 beta)
- IL1RN (interleukin 1 receptor antagonist)
- IL2 (interleukin 2)
- IL21 (interleukin 21)
- IL3 (interleukin 3)
- IL33R (interleukin 33 receptor)
- IL36R (interleukin 36 receptor)
- IL4 (interleukin 4)
- IL5 (interleukin 5)
- IL6 (interleukin 6)
- IL6R (interleukin 6 receptor)
- IL9 (interleukin 9)
- IRF1 (interferon regulatory factor 1)
- IRF4 (interferon regulatory factor 4)
- ITGA4 (integrin subunit alpha 4)
- JAKMIP2 (janus kinase and microtubule interacting protein 2)
- KIR2DL1 (killer cell immunoglobulin like receptor, two Ig domains and long cytoplasmic tail 1)
- KIR2DL2 (killer cell immunoglobulin like receptor, two Ig domains and long cytoplasmic tail 2)
- KIR2DL3 (killer cell immunoglobulin like receptor, two Ig domains and long cytoplasmic tail 3)
- LPP (LIM domain containing preferred translocation partner in lipoma)
- LTA (lymphotoxin alpha)
- MAP3K7 (mitogen-activated protein kinase kinase kinase 7)
- MBL2 (mannose binding lectin 2)
- MICA (MHC class I polypeptide-related sequence A)
- MMEL1 (membrane metalloendopeptidase like 1)
- MMP3 (matrix metallopeptidase 3)
- MTHFR (methylenetetrahydrofolate reductase)
- MYNN (myoneurin)
- MYO9B (myosin IXB)
- NFIA (nuclear factor I A)
- NOD2 (nucleotide binding oligomerization domain containing 2)
- NR3C1 (nuclear receptor subfamily 3 group C member 1)
- PARK7 (Parkinsonism associated deglycase)
- PLEK (pleckstrin)
- POGLUT1 (protein O-glucosyltransferase 1)
- PTPN2 (protein tyrosine phosphatase non-receptor type 2)
- PTPN22 (protein tyrosine phosphatase non-receptor type 22)
- PTPRK (protein tyrosine phosphatase receptor type K)
- PUS10 (pseudouridine synthase 10)
- REL (REL proto-oncogene, NF-kB subunit)
- RGS1 (regulator of G protein signaling 1)
- RUNX3 (RUNX family transcription factor 3)
- SCHIP1 (schwannomin interacting protein 1)
- SH2B3 (SH2B adaptor protein 3)
- SLC36A2 (solute carrier family 36 member 2)
- SLC9A4 (solute carrier family 9 member A4)
- SOCS1 (suppressor of cytokine signaling 1)
- SPINK1 (serine peptidase inhibitor Kazal type 1)
- STK32A (serine/threonine kinase 32A)
- TAGAP (T cell activation RhoGTPase activating protein)
- TCERG1 (transcription elongation regulator 1)
- TGFB1 (transforming growth factor beta 1)
- THEMIS (thymocyte selection associated)
- THY1 (Thy-1 cell surface antigen)
- TIPARP (TCDD inducible poly(ADP-ribose) polymerase)
- TLR4 (toll like receptor 4)
- TLR7 (toll like receptor 7)
- TLR8 (toll like receptor 8)
- TNF (tumor necrosis factor)
- TNFAIP3 (TNF alpha induced protein 3)
- TNFRSF14 (TNF receptor superfamily member 14)
- TNFRSF9 (TNF receptor superfamily member 9)
- TNFSF18 (TNF superfamily member 18)
- TNFSF4 (TNF superfamily member 4)
- UBE2E3 (ubiquitin conjugating enzyme E2 E3)
- UBE2L3 (ubiquitin conjugating enzyme E2 L3)
- WNT3 (Wnt family member 3)
- YDJC (YdjC chitooligosaccharide deacetylase homolog)
- YIPF5 (Yip1 domain family member 5)
- ZFP36L1 (ZFP36 like 1 zinc finger CCCH-type)
- ZMIZ1 (zinc finger MIZ-type containing 1)

Gene set: celiac disease
A food allergy that is caused by a reaction located_in small intestine to gliadin, a prolamin (gluten protein) found in wheat, and similar proteins found in the crops of the tribe Triticeae. The disease is associated with HLA-DQ gene. It has_symptom abdominal pain, has_symptom constipation, has_symptom diarrhea, has_symptom nausea and vomiting, and has_symptom loss of appetite.. A malabsorption syndrome that is precipitated by the ingestion of GLUTEN-containing foods, such as wheat, rye, and barley. It is characterized by INFLAMMATION of the SMALL INTESTINE, loss of MICROVILLI structure, failed INTESTINAL ABSORPTION, and MALNUTRITION.|A food hypersensitivity that is caused by a reaction located_in small intestine to gliadin, a prolamin (gluten protein) found in wheat, and similar proteins found in the crops of the tribe Triticeae. The disease is associated with HLA-DQ gene. It has_symptom abdominal pain, has_symptom constipation, has_symptom diarrhea, has_symptom nausea and vomiting, and has_symptom loss of appetite.|A malabsorption syndrome that is precipitated by the ingestion of foods containing GLUTEN, such as wheat, rye, and barley. It is characterized by INFLAMMATION of the SMALL INTESTINE, loss of MICROVILLI structure, failed INTESTINAL ABSORPTION, and MALNUTRITION. (Experimental Factor Ontology, EFO_0001060)
